Organism: Homo sapiens
Source: Enrichr library OMIM Expanded
Set type: genes associated with a disease
Resource: http://www.omim.org/downloads

Genes (91):
- ADCY1 (adenylate cyclase 1)
- ADCY2 (adenylate cyclase 2)
- ADCY5 (adenylate cyclase 5)
- ADORA2A (adenosine A2a receptor)
- ADRB2 (adrenoceptor beta 2)
- AHR (aryl hydrocarbon receptor)
- AIP (AHR interacting HSP90 co-chaperone)
- AKAP13 (A-kinase anchoring protein 13)
- APC (APC regulator of Wnt signaling pathway)
- ARHGEF4 (Rho guanine nucleotide exchange factor 4)
- ARNT (aryl hydrocarbon receptor nuclear translocator)
- ARX (aristaless related homeobox)
- AXIN2 (axin 2)
- BUB1 (BUB1 mitotic checkpoint serine/threonine kinase)
- CAV1 (caveolin 1)
- CAV3 (caveolin 3)
- CCND1 (cyclin D1)
- CDK1 (cyclin dependent kinase 1)
- CDKL5 (cyclin dependent kinase like 5)
- CDX2 (caudal type homeobox 2)
- CEBPA (CCAAT enhancer binding protein alpha)
- CGA (glycoprotein hormones, alpha polypeptide)
- COX10 (cytochrome c oxidase assembly factor heme A:farnesyltransferase COX10)
- CREB1 (cAMP responsive element binding protein 1)
- CREBBP (CREB binding lysine acetyltransferase)
- CRHR1 (corticotropin releasing hormone receptor 1)
- CSNK2A1 (casein kinase 2 alpha 1)
- CSNK2A2 (casein kinase 2 alpha 2)
- CTBP1 (C-terminal binding protein 1)
- CTNNB1 (catenin beta 1)
- CXCR2 (C-X-C motif chemokine receptor 2)
- DNM1L (dynamin 1L)
- DRD1 (dopamine receptor D1)
- DRD2 (dopamine receptor D2)
- EGFR (epidermal growth factor receptor)
- EP300 (EP300 lysine acetyltransferase)
- ETHE1 (ETHE1 persulfide dioxygenase)
- FOS (Fos proto-oncogene, AP-1 transcription factor subunit)
- FUS (FUS DNA/RNA binding protein)
- GCSH (glycine cleavage system protein H)
- GIPC1 (GIPC PDZ domain containing family member 1)
- GLDC (glycine decarboxylase)
- GNAI2 (G protein subunit alpha i2)
- GNAQ (G protein subunit alpha q)
- GNAS (GNAS complex locus)
- GTF2B (general transcription factor IIB)
- HDAC2 (histone deacetylase 2)
- HMGA2 (high mobility group AT-hook 2)
- HNF1A (HNF1 homeobox A)
- HNF1B (HNF1 homeobox B)
- HNF4A (hepatocyte nuclear factor 4 alpha)
- HSP90AA1 (heat shock protein 90 alpha family class A member 1)
- IGF1R (insulin like growth factor 1 receptor)
- IQGAP1 (IQ motif containing GTPase activating protein 1)
- JAK1 (Janus kinase 1)
- JAK2 (Janus kinase 2)
- KPNA2 (karyopherin subunit alpha 2)
- LHB (luteinizing hormone subunit beta)
- LHCGR (luteinizing hormone/choriogonadotropin receptor)
- MAPK10 (mitogen-activated protein kinase 10)
- MECP2 (methyl-CpG binding protein 2)
- MEN1 (menin 1)
- NCOR2 (nuclear receptor corepressor 2)
- NFKB1 (nuclear factor kappa B subunit 1)
- NHERF1 (NHERF family PDZ scaffold protein 1)
- NR2F1 (nuclear receptor subfamily 2 group F member 1)
- OPRD1 (opioid receptor delta 1)
- PIK3R1 (phosphoinositide-3-kinase regulatory subunit 1)
- PLAG1 (PLAG1 zinc finger)
- POU2F1 (POU class 2 homeobox 1)
- PPARA (peroxisome proliferator activated receptor alpha)
- PPP2CA (protein phosphatase 2 catalytic subunit alpha)
- PRKACA (protein kinase cAMP-activated catalytic subunit alpha)
- PTGIR (prostaglandin I2 receptor)
- PTK2 (protein tyrosine kinase 2)
- PTPN13 (protein tyrosine phosphatase non-receptor type 13)
- PTPRK (protein tyrosine phosphatase receptor type K)
- PTPRU (protein tyrosine phosphatase receptor type U)
- RANBP2 (RAN binding protein 2)
- RELA (RELA proto-oncogene, NF-kB subunit)
- RGS18 (regulator of G protein signaling 18)
- SERPINI1 (serpin family I member 1)
- SLC19A3 (solute carrier family 19 member 3)
- SMAD1 (SMAD family member 1)
- STAT3 (signal transducer and activator of transcription 3)
- STXBP1 (syntaxin binding protein 1)
- TFAP2A (transcription factor AP-2 alpha)
- THRA (thyroid hormone receptor alpha)
- TSHB (thyroid stimulating hormone subunit beta)
- TSHR (thyroid stimulating hormone receptor)
- VIPR1 (vasoactive intestinal peptide receptor 1)

Set: encephalopathy
